# negative regulation of branching involved in lung morphogenesis (GO:0061048)

Organism: Mus musculus
Source: miEAA, GO Annotations indirect mature

microRNAs (5):
- mmu-miR-125b-5p
- mmu-miR-19a-3p
- mmu-miR-296-3p
- mmu-miR-298-5p
- mmu-miR-351-5p
